PRSS2 (Homo sapiens): relations recorded in MSigDB transcription factor motif sets

PRSS2 has its expression controlled by FOXA1; TCF3.